# Parkinson's disease

Organism: Mus musculus
Source: miEAA, MNDR mature

microRNAs (42):
- mmu-let-7b-5p
- mmu-let-7f-5p
- mmu-miR-1193-3p
- mmu-miR-122-5p
- mmu-miR-124-3p
- mmu-miR-125a-3p
- mmu-miR-142a-3p
- mmu-miR-142a-5p
- mmu-miR-142b
- mmu-miR-144-5p
- mmu-miR-146a-5p
- mmu-miR-153-3p
- mmu-miR-15a-5p
- mmu-miR-16-5p
- mmu-miR-200a-3p
- mmu-miR-214-3p
- mmu-miR-21a-5p
- mmu-miR-25-3p
- mmu-miR-26b-5p
- mmu-miR-27b-3p
- mmu-miR-295-5p
- mmu-miR-299a-5p
- mmu-miR-29a-3p
- mmu-miR-29a-5p
- mmu-miR-29b-3p
- mmu-miR-29c-3p
- mmu-miR-29c-5p
- mmu-miR-30a-3p
- mmu-miR-341-3p
- mmu-miR-34a-5p
- mmu-miR-376c-5p
- mmu-miR-490-3p
- mmu-miR-494-3p
- mmu-miR-542-3p
- mmu-miR-546
- mmu-miR-669a-5p
- mmu-miR-671-5p
- mmu-miR-680
- mmu-miR-743b-3p
- mmu-miR-7a-5p
- mmu-miR-871-5p
- mmu-miR-874-3p
